Organism: Drosophila melanogaster
Source: FlyEnrichr library GO Biological Process GeneRIF Predicted zscore
Set type: genes predicted for the term from their co-expression with genes already linked to it

Genes (13):
gro pzg CtBP Cap-D2 ptc Lam Tollo Chro XNP jumu Ino80 Src42A pon

Set: female genitalia development (GO:0030540)
